# sialic acid transport

Organism: Xenopus tropicalis
Source: Gene Ontology annotations
Aspect: biological process
Evidence codes: IBA biological aspect of ancestor

The directed movement of sialic acid into, out of or within a cell, or between cells, by means of some agent such as a transporter or pore.

Genes annotated directly (1):
- slc17a5 (solute carrier family 17 member 5): involved in, IBA

Identifier: GO:0015739
Parent terms: is a carboxylic acid transport
